# ISG15-protein conjugation

Organism: Xenopus tropicalis
Source: Gene Ontology annotations
Aspect: biological process
Evidence codes: IBA biological aspect of ancestor

The covalent addition to a protein of ISG15, a ubiquitin-like protein.

Genes annotated directly (1):
- ube2e1 (ubiquitin conjugating enzyme E2 E1): involved in, IBA

Identifier: GO:0032020
Parent terms: is a protein modification by small protein conjugation
